Organism: Homo sapiens
Source: ChIP-Atlas target genes
Method: ChIP-seq peaks within 1 kb of the transcription start site, averaged over public experiments; at most 1,000 genes are listed

Genes ranked by mean peak score (1000):
BMF CACTIN FZD1 EFTUD2 DNAAF19 C19orf48P RNF121 LOC100133315 IPO13 COXFA4 ZNF335 RWDD1 GOSR2 UBE2I SLC35B1 CELF3 NUP85 SUPV3L1 BAG6 STAM2 VDAC2 HSPA9 NUP205 TBCK AIMP1
ZNF576 IRGQ PDAP1 BUD31 STAM JARID2 PAK1IP1 C6orf52 UPF2 PSMG2 CEP76 CCDC106 PNO1 MRPL28 HADHB HADHA POM121 BLCAP TSNAX SEC61B ALG2 E2F4 ICE1 LYRM4 FARS2
RBBP5 SUDS3 COX7A2L POLR3F DZANK1 RPL35A DRC9 SRD5A1 AMN1 ARID3A NVL PES1 DDX39B VTI1B EXOSC5 BCKDHA AP3S1 TPRA1 LOC100289561 SUCLG1 DCTN1 FARSB MRPS7 GGA3 MAPKAPK5
RPL21 TSN EEF1A1 ZRANB2 POLR2E PIN4 RPS12 MRPS5 OSGEP APEX1 PSMD1 ATP5MG TAF9 RAD17 AK6 RPS27A CLHC1 NRL DCAF11 PPP3CB USP1 SELENOF HS2ST1 SART3 ISCU
SMC2 TM9SF1 CAPRIN1 AP3M1 ADK RBKS BABAM2 B4GALT5 SMARCD3 TMED1 PROSER1 NHLRC3 VWA5A MRTO4 EMC1 PAF1 EIF2S3 REXO1 COMMD1 CCT4 UBE3B UBR1 PUSL1 ACAP3 NME6
SNX15 PTGES2 OGFOD2 CNPY2 TMPPE GLB1 RABL2A UFM1 RPS23 ATP6AP1L GORAB RBAK-RBAKDN RBAK RPL17-C18orf32 RPL17 MGAT5 DNAJC28 ARID2 RHBDD3 EWSR1 OAZ3 MRPL9 ANAPC7 TTC8 RABL2B
TIGD5 EEF1D POM121C PSMD12 CLPTM1 TSKU PI4KB RELA XPNPEP3 ST13 PXMP2 POLE KLRC2 EIF4ENIF1 NT5C2 MOB1B AXDND1 SEC11C ZFP1 DPH6 TMEM9 ZNF383 SKP1 PCBP1 GTF3C4
DDX31 INO80B RPS29 HSPA1B HYAL2 GOLGA5 PIAS3 RXYLT1 PIK3CD LRR1 C1orf174 RPL7 RDH10 CIITA MED25 ACTR10 NUP214 KLRC4-KLRK1 KLRC4 TMC6 CHMP7 RABGGTB VCF1 MTNAP1 VWA7
ARHGAP11A-SCG5 ARHGAP11A GGCX ZCWPW1 MEPCE CDC73 BZW1 SCNM1 LYSMD1 GP1BB HDAC6 SF3B3 COG4 SYNGR2 KRT13 CWC25 MAN2A2 ATF6 SPRING1 RNFT2 NCLN CMIP VARS1 MTFP1 PRAME
DDIT3 MARCHF2 ATXN7L2 NFE2 RALGAPB PCBD2 LMAN2 PPP1R13L POLR1G VILL VPS35L TTC16 PTRH1 PKN1 ZNF12 TBL3 GADD45GIP1 ABCB10 TRIAP1 FABP6 PPIP5K2 GIN1 RPN1 USP42 NDUFA10
TMED2 MAPK14 RAB30 DBF4B JTB YJU2 CFAP418 SAMD4A SRSF11 LRRC40 SHB IL1R1 NUBP1 ALKBH5 TRUB2 COQ4 STAT6 PDHX APIP TTI1 RPRD1B MTRNR2L2 SACM1L RFX1 MTRNR2L8
ZNF653 DECR1 RBM42 KNL1 SPHK2 RPL18 MRPL38 POLG CDIPT RNF32 FAM53C CDC25C C21orf58 OBSL1 INHA UTP6 STK36 RNF25 OGFRL1 SSNA1 ANAPC2 TOR1B TRMT61B UBE2G2 UROD
CCDC167 DUS2 DDX28 DDIT4 BAGE4 BAGE3 BAGE USP17L5 USP17L30 USP17L29 USP17L28 USP17L27 USP17L26 USP17L25 USP17L24 WDR74 MORN4 DRAP1 C11orf68 PRPF40A ARL6IP6 MSANTD2 RHOQ ATP6V1E2 TSPAN31
LZTR1 DMTF1 NDUFS7 AGA ILF3 POLR3E ATG2A PPIL2 LRP10 NBPF1 CRKL P2RX6 ILF2 SPCS1 GLT8D1 PAXBP1 CASS4 ARCN1 RPL13A PIN1 DPP9 PTMS GAGE2C GAGE2B GAGE2A
UFD1 CDC45 ERAP1 STRADA SPATC1L PRMT5 POLR1D LNX2 RPS10-NUDT3 RPS10 POLR2J3 ALKBH7 PEF1 ERMAP WASHC2C METTL26 NOC4L DDX51 TOP3B GSTA4 SSBP1 TMEM18 NCOA7 ZNF74 VPS50
HEPACAM2 CDK11B BRD7 RNF225 SLFN14 TSC22D4 GTF2H4 PIK3R3 USF1 NUP153 MMGT1 RIPOR3 AP1G1 SMAP2 ZNF583 SUFU ACTR1A MED15 PPOX CCT5 ATPSCKMT GSN CS MST1 BAX
ART5 GHDC CASC3 PCGF3 PLEC NSMF SACK1A DYNC1LI2 TTC31 FKBP8 CCDC142 TPR DYNLT4 ODR4 HSPB1 ZNF687 CENPBD1P GPKOW SPMIP8 SHF TBX1 NUF2 PRR5 ZNF397 CCDC59
TMEM63C DCT SLC25A1 ST3GAL5 PPP6R3 ATAD3A CIT ZNF280A TRIP4 FEM1A C3orf86P TBC1D17 CHD8 AKT1S1 ZCCHC24 TMEM17 TFPT PRPF31 PTPA CRAT UBLCP1 HNRNPH1 TMEM259 NAGLU UFSP2
ZYG11B MEX3A LMNA PUM3 VTA1 NMBR H4C8 TMEM208 SPNS1 FBXL9P KIR3DL3 KIR2DS5 KIR2DS3 ZBED5 TPD52L2 NME1-NME2 NME1 RGPD2 RGPD1 GET1 C19orf53 WNK4 RSBN1L ARFGEF2 RABEP2
NDUFV3 HERC1 SF3A2 PLEKHJ1 GTF2H3 EIF2B1 ZNF451 SLC25A53 GCDH ZFAND5 POC1B-GALNT4 MUC1 WDR43 DNAJB12 LUC7L2 FMC1-LUC7L2 FMC1 ABHD16A RAB5B GYPB UTP3 TCHP LTA4H LYL1 TSG101
KIR3DL2 THAP7 ECE1 CCRL2 B4GAT1 ENDOV ZNF408 ARHGAP1 NDUFA2 IK ZMPSTE24 LYPLA2 SPAG8 SKIC2 NELFE CUL2 KPTN CYTIP DHDDS TSLIG2 RPAP1 GAGE8 GAGE2E GAGE2D GAGE13
UTP18 SKAP2 MBTD1 FBXO11 PPARD LSM2 UBXN10 PLA2G2C FAM13A PREB PATL1 EHD1 EBF1 RNF187 PLCXD1 SRFBP1 LTBP1 SDF2L1 NUP155 PRMT3 IKZF4 CELF1 TNPO3 FANCD2 ADGRL1
FAM149B1 ECD ZNF81 SS18 MYNN STK35 MTA2 CYP4F11 YTHDF2 NR1H2 LOC389831 NDUFS4 SPIDR BTN2A2 LNX1 FAF1 TIA1 S100A13 CHTOP PHF19 ZNF668 ZNF646 SENP1 PFKM NDC80
METTL4 AURKAIP1 SLC25A32 GPN3 GATA6 FAM216A DCAF13 STK40 PRPF4 CDC26 MAP4K1 EIF3K ELAPOR2 UQCC4 NADK EXOC5 EIF4G2 DTD2 AP5M1 GSE1 MIB1 CCDC97 RTL10 PWP1 GNB1L
NBEAL2 MAPK1 MRPL16 KAT5 BNIP3L TMEM248 PGLS LAMTOR5 MCM10 IVNS1ABP SCGB1C1 POLE3 C9orf43 LRRC8A KYAT1 CYB5R4 H4C3 NDUFB2 AP1M1 PACSIN2 FRYL DHX15 SRSF3 ASNSD1 ASDURF
STX18 RNPS1 PPM1L CEP85L CHCHD2 NOS3 KIAA1586 ZSCAN21 ST6GAL1 RLF ATP2B4 EMD CDK11A WASHC4 TNFSF9 MTBP MRPL13 HBG2 SLC35E2A TTC21B SETD1A CLPB SIRT4 NDUFS3 KBTBD4
DHX40 SF3A3 QTRT2 CCDC191 ZNF165 WFDC3 TRMT2A RANBP1 PITHD1 METTL8 DNTTIP1 DCAF17 ALOXE3 TSFM TMEM98 HUS1 ZNF530 EMC4 HPN LSR HK1 AHNAK COLGALT1 NFX1 BNIP1
AIFM1 KLHL18 KIF9 RPS8 PPEF1 PLD3 C19orf47 HMGN4 CCDC124 EXOSC9 PUS10 PEX13 HAGH FAHD1 ZMYM6 TXNIP TRMT1 LOC112268355 KIR3DS1 KIR3DL1 TMCC2 USP6NL SLX1B SLX1A BOLA2B
BOLA2 PINX1 HBG1 C1D BORCS7 DGCR6L SSU72 RPL34 GRAMD2B GET4 TOMM40 SLC27A4 MEMO1 FNBP1 TMEM242 PSME3 GSTM4 PEAK3 USP37 TNFRSF1B SLC25A37 CNOT9 CLDN23 CELSR2 RPL23
GTPBP3 ARMC1 SNRPC ZNF614 MTRNR2L10 PMVK BTBD19 S100A2 RNF146 CLTCL1 ZNF274 CC2D1B VAMP5 PSMC3 XYLB RAB11A CORO6 ETV4 TAF11 POT1 GYPE CFAP410 ZNF181 TMEM267 PABPC4
GPSM2 ZFAND2A NAGK NELFA ASPSCR1 SLAMF8 MTRNR2L9 IFT56 HEXA BOLA2-SMG1P6 GTF2B RGS19 OPRL1 LOC102725023 KIR2DS2 KIR2DL3 KIR2DL2 KIR2DL1 SMN2 SMN1 HSP90AB1 GNAI3 SP8 NFKBIL1 ATP6V1G2
GOSR1 CSKMT C11orf98 RMND1 FAM86B1 DCPH1 MRPL40 HIRA ZSCAN25 HSPA6 DYNC1I2 DDX41 UCP2 PTGS1 ISG20 DNAJB2 MRPL55 MAP3K10 COL6A1 COA6 BOD1L1 AJUBA ZNF691 MPDU1 LOC100996842
EPHB4 ALOX5AP TIMM17A PPIL4 KLHL26 SNRPE CARM1 MECR GTF2H5 PNPO ZBTB45 NEU1 MFN2 SLC35A4 APBB3 GSPT1 PSTK DIXDC1 KLHL12 BLVRB SLC25A51 PPP2R3B CENPS-CORT CENPS ATP5MC2
RRM2B ZNF391 RAD18 INAFM2 PNKD ESRRA ERICH6 BCAR3 AGBL3 H2BC11 H2AC11 BDP1 ZNF438 HEPH GMEB2 SCAND3 WHR1 DXO ATF7IP TFR2 FBRS RUNX1T1 GBA1 DHPS CAT
ATP6V0D1 SPN PSMA5 ZC2HC1C EIF2AK3 ACYP1 RPS11 PRKCSH ELOVL6 ODAD3 CCDC77 RPS6KB2 CHEK1 ACACB YWHAE TP53I3 JOSD2 RPL37 DCXR ASB6 ZSCAN31 TRIB3 MFSD6 CBLL1 BBS5
SMG8 MTHFSD KLRC3 NASP LANCL2 G3BP2 ANKRD13A REXO4 PDE4A MIS18A IRF9 EPS8L1 IFT38 PRKRIP1 SLC25A6 RSPH3 ITFG2 SLC25A28 MRM3 HSD17B14 GLOD4 FDXACB1 CHIC2 CFAP68 RCAN1
PIK3R2 HAUS5 CNOT1 SOAT1 POLR2J2 NUDT13 NOP16 MED16 MARS1 HIGD2A DYNC2I2 CCZ1 ARHGAP9 TJP3 MAGOH EFCAB14 HSPE1-MOB4 HSPE1 HSPD1 PRPF6 MVB12A LAMP1 AVIL FBXO41 ZNF613
ZNF497 ANG TMEM125 TIMM13 SCYL3 CCDC107 CATSPERG SLC35A2 MGST3 DHX16 ZNF628 ZNF292 FCER2 ACACA PDCL3 DNAJC16 GABARAP SECISBP2L PAK4 DNAJB4 DLK2 TRAPPC9 TNPO2 GP6 GNB2
USP4 TOE1 MUTYH MRPS11 MRPL46 GHITM ANKS1A PSMC5 NSA2 MAGOHB GFM2 FTSJ3 BICRA MAP1LC3C KDM8 ELOB SNRNP35 MRPL4 ZNF358 RRP15 MRPL27 IFNAR1 EME1 SDE2 ERLIN2
C1orf74 ATR ZNF185 SEMA4B PCNX3 MAP3K11 ICAM2 PRRG2 NUB1 NOSIP IDI1 ADAR WDR55 NME2 SCN9A RUSC2 PI16 ELP3 AP2B1 LRP2BP LGALS1 BBLN BAZ2A ANKRD37 TMEM131L

Factor: NCOA2 (nuclear receptor coactivator 2)
